Sudden Cardiac Arrest
Homo sapiens, DisGeNET, curated associations

UMLS: C1720824
Class: Pathologic Function

Associated genes (8):
- CAV3 (caveolin 3): score 0.30; GENOMICS_ENGLAND; 0 papers
- DSP (desmoplakin): score 0.30; CTD; 1 papers
- KCND2 (potassium voltage-gated channel subfamily D member 2): score 0.30; GENOMICS_ENGLAND; 0 papers
- KCND3 (potassium voltage-gated channel subfamily D member 3): score 0.30; GENOMICS_ENGLAND; 1 papers
- LMNA (lamin A/C): score 0.30; CTD; 1 papers
- MYBPC3 (myosin binding protein C3): score 0.30; CTD; 1 papers
- TNNT2 (troponin T2, cardiac type): score 0.30; CTD; 1 papers
- TMEM43 (transmembrane protein 43): score 0.30; CTD; 1 papers
